GO term: trans-synaptic signaling
Species: Canis lupus familiaris
Database: Gene Ontology annotations
Description: Cell-cell signaling in either direction across the synaptic cleft.
Identifier: GO:0099537
Parent terms: is a synaptic signaling
Child terms with annotated genes: anterograde trans-synaptic signaling (210); retrograde trans-synaptic signaling (5); trans-synaptic signaling by BDNF (2); trans-synaptic signaling by neuropeptide (1); trans-synaptic signaling by lipid (3); trans-synaptic signaling by soluble gas (1); trans-synaptic signaling by trans-synaptic complex (9); trans-synaptic signaling, modulating synaptic transmission (16)
Aspect: biological process
Evidence codes: IEA electronic annotation

Genes annotated directly (3):
- PTPRD (protein tyrosine phosphatase receptor type D): involved in, IEA
- FGF22 (fibroblast growth factor 22): involved in, IEA
- PTPRS (protein tyrosine phosphatase receptor type S): involved in, IEA

Further genes annotated to more specific terms (231):
A0A8I3NAA7, A0A8I3NAH0, A0A8I3RTL1, ADORA2A, ADRB3, AGRN, ANXA9, APBA1, APBA2, APBA3, BDNF, BEGAIN, C1QL2, C1QL3, C1QL4, C1QTNF3, CACNA1A, CACNA1B, CACNA1E, CACNB2, CADM1, CADPS, CADPS2, CBLN1, CBLN2,
CBLN3, CEP89, CHAT, CHRM1, CHRM2, CHRM3, CHRM4, CHRM5, CHRNA1, CHRNA10, CHRNA2, CHRNA3, CHRNA4, CHRNA5, CHRNA6, CHRNA7, CHRNA9, CHRNB1, CHRNB2, CHRNB3, CHRNB4, CHRND, CHRNE, CHRNG, CNIH2,
CNIH3, CNR2, CPLX1, CPLX2, CPLX3, CPLX4, CRH, CRHBP, DAG1, DAGLA, DLG1, DLG2, DLG3, DLG4, DOC2A, DOC2B, DRD1, DRD2, DRD3, DRD4, DRD5, EFNB3, ELFN1, ELFN2, ERC1,
ERC2, EXOC4, F2R, FCHSD1, FCHSD2, GABRA1, GABRA2, GABRA3, GABRA4, GABRA5, GABRB1, GABRB2, GABRB3, GABRD, GABRE, GABRG1, GABRG2, GABRG3, GABRP, GABRQ, GLRA1, GLRA2, GLRA3, GLRA4, GLRB,
GRIA1, GRIA3, GRID1, GRID2, GRIK2, GRIK3, GRIK5, GRIN1, GRIN2A, GRIN2B, GRIN2C, GRIN2D, GRIN3A, GRIN3B, GRM7, GUCY1A1, HAPLN4, HRH1, HRH2, HRH3, HRH4, HTR1A, HTR1B, HTR1D, HTR1E,
HTR1F, HTR2A, HTR2B, HTR2C, HTR4, HTR5A, HTR6, HTR7, IGSF21, IL1RAP, IL1RAPL1, INSYN1, INSYN2A, KCNMA1, LIN7A, LIN7B, LIN7C, LOC106560021, LOC483087, LRRK2, NAPA, NAPB, NOTCH1, NPAS4, NPR2,
NPY5R, NR3C1, NTRK2, OTOF, P2RX1, P2RX2, P2RX3, P2RX4, P2RX5, P2RX6, P2RX7, PDYN, PENK, PLAT, PMCH, PNOC, PPFIA3, PRKCG, PTCHD1, PVALB, RAB3A, RAPSN, RIC3, RIMBP2, RIMS1,
RIMS2, RIMS3, RIMS4, RPH3A, RPH3AL, SLC12A4, SLC12A5, SLC12A6, SLC12A7, SLC17A6, SLC17A7, SLC17A8, SLC18A3, SLC5A7, SLC6A2, SLC6A5, SNAP23, SNAP25, SNAP29, SNAP47, SNAPIN, SNCA, SNCB, SNCG, SPG11,
STX11, STX19, STX1B, STX2, STXBP2, STXBP3, SV2A, SV2B, SV2C, SYN1, SYN2, SYN3, SYT1, SYT10, SYT11, SYT12, SYT13, SYT2, SYT3, SYT4, SYT5, SYT6, SYT7, SYT8, TENM2,
TH, TRPV1, UNC13A, UNC13B, UNC13C, VPS54
